Organism: Homo sapiens
Source: Human Protein Atlas

Genes (518):
PHACTR3, VAMP1, HAPLN2, ABCA2, PIP4K2A, MACIR, SEPTIN8, PAQR4, ADORA1, SH3GL3, MMD2, TOMM20, KLHL5, C17orf114, CDK18, CCNI2, IL1RAPL1, PCDHB4, STX12, PSMC3IP, S1PR5, MIGA1, METRN, UBE2E1, MARCKSL1,
PACS2, CHADL, CORO7-PAM16, CALM2, ZNF621, QDPR, CACYBP, ELOVL7, FMNL2, CNTN1, SOX10, LANCL1, HHIP, EPN2, MVB12B, KIF19, TREM2, FBXW11, SEC22C, GLDN, FBXO45, CNDP1, ANKIB1, CNTN2, TRIM41,
ARRDC4, STMN4, GNA14, DDHD2, ASPHD1, ATG3, ARHGAP21, ZDHHC14, SAPCD2, RNF130, LRRC8D, NUDCD2, DUS4L, DENND5A, PHAX, RNF220, TMC7, ANKRD65, OMG, NRBP2, RASSF2, SEMA7A, SLC5A11, STMN1, HIPK2,
VAMP3, ARLN, DAAM2, CTTNBP2, PITHD1, CABP7, ENSG00000255641, LARP6, RELL1, IQCJ-SCHIP1, OR2L2, AGPAT4, SNX22, NPPC, PXK, LCTL, TMSB4Y, POLR3G, MAPK8IP1, GABARAPL2, CNTF, NENF, ST8SIA6, TAFA5, CERCAM,
TTYH2, HEPN1, PHYHIPL, ACER3, SCRG1, NKX2-2, DBX2, NIPA1, CENPB, DYNC1I2, GPR62, FGFR2, PRRG1, FGF1, STEAP1B, FAM181B, RAP1GDS1, SLC6A11, TUBA1A, SFT2D1, HOXD1, ANLN, IGSF8, KCNK10, MOSPD2,
FEZ1, EXD2, OGFRL1, TUBB2B, TMEM144, DPYSL5, PRLH, TMEM255A, NUDT16, FAM178B, SMIM29, ENPP6, PLP1, ZNF708, SLC35E3, ENSG00000260643, ZCCHC24, LRRC4B, SHTN1, UBL3, EFHD1, SOX8, GPR37, HAGHL, DNAJB2,
FAM107A, SIGLEC8, ZNF664, MAP6D1, ACSBG1, GJC2, ATG12, PREX1, KLHL1, SMOX, INSYN2B, DNAJC6, TRAK2, LCNL1, PAQR8, CDK19, SH3TC2, GSDME, DOCK1, GAB2, PTK2, KCNE5, ACTR6, HDAC11, ZSWIM6,
CARNS1, ERBIN, RBM48, RHOU, WWOX, B3GAT1, PRELID3A, NACC2, GPR27, ENSG00000283765, ELAPOR2, TMEM235, RND2, SLAIN1, TRAM1L1, IGIP, NSRP1, FUT8, SLC24A2, MRFAP1L1, MSANTD3-TMEFF1, CPNE2, SERINC1, LMTK1, APBB2,
GOLGA7, COLGALT2, TMTC2, FAM222A, ABHD17B, GPRC5B, ASPA, MACF1, FAM149B1, CDK2AP1, TGFA, GPSM2, TBCB, GBX2, TSC22D4, SNORC, STXBP3, ELMO1, CASC3, LAS1L, CADM4, TMEM165, ARHGAP22, GMFB, LHPP,
CORO2B, DYNC1LI2, ASF1A, TMEM278, PTPRD, RAB33A, C9orf40, JAKMIP3, SEPTIN4, SNX30, LPAR1, ST6GALNAC3, FAM221A, FBXO2, RAB5A, OLIG2, TMEM9B, SLC35A5, FAM171A1, SLCO3A1, SRARP, COPS9, PFDN4, EVI2A, OPALIN,
NOL7, ZDHHC9, SEMA4D, MOB3B, TMEM128, MKRN3, EDIL3, ARHGEF37, AMER2, SEC61A2, DNAJC15, PPP2R5C, MAPRE2, FN3KRP, ITPKB, NKAIN2, CLDN11, SPAG16, RALGDS, CAMLG, PRR18, PPP2CB, GNA12, KCNMB4, ZFP69,
ZEB2, ZNF536, TBC1D12, RFTN2, HS3ST5, DPYSL2, CPEB1, RMDN3, GPM6B, PSRC1, NPB, VTI1B, SPAST, CHST2, EPS15, KIF1A, LRAT, RGS1, KIAA0930, C1orf122, C7orf25, NALCN, CCP110, TMEM151A, HMSD,
CNP, SPECC1, CNTNAP2, AGTPBP1, ZFP57, SEPTIN7, MED10, GDF1, GNAI1, VSTM2B, PLLP, SLC7A5, MAP4K4, CHST6, AZIN2, BEST1, ATG4C, PIRT, ZNHIT6, SLC44A1, MTMR10, YWHAQ, SORT1, GCSH, TRIM2,
GFAP, SVBP, TMPRSS5, SCD, RAB4B, RPL17-C18orf32, ABHD12, TCEAL7, CCDC160, APLNR, AGPAT5, DIP2B, PPP2R2C, APLP1, SLC6A3, COL9A2, CCDC88A, LRRC63, SALL3, TMEM63A, TP53INP2, KCNJ10, PLXNB3, C1orf198, RAC1,
PEX5L, LLGL1, OLIG1, ERMN, ZNF682, TSR2, JAM3, RPS6KA2, FNTB, ITPK1, CMTM5, EMC2, TMC1, MOG, SGK3, TCFL5, SECISBP2L, RABIF, PSEN1, TUBA1B, NIPAL3, MOBP, SERPINI1, HES6, CHRM5,
POC1B, RASSF4, CBX1, SCOC, PEX10, C1QL1, NMS, FAM219A, ENSG00000285082, TPPP, BCL2L2-PABPN1, PAAF1, PTBP2, CLDND1, CLN8, ENSG00000284512, DBNDD2, WBP2, S100B, P2RX7, WSCD1, KIF5B, NKX6-2, MYRF, LDLRAD4,
GPIHBP1, PSME3IP1, PTPDC1, ZCCHC17, ZNF138, SHC4, OR2L13, PKP4, CNTNAP4, UGT8, TULP4, P2RY12, MRPS14, OXTR, RTKN, NACAD, SRCIN1, LGI3, SPATA2, CPOX, FAM228B, PAIP2B, TCEANC2, FOXB1, LAMP2,
ADARB2, SNX24, SLC14A1, KLK6, PDE4B, TMTC4, SYNJ2, ANKRD40, BCAS1, PSMD10, DTX4, HMX1, SHISA6, TMEM229A, MAG, LASP1NB, BGLAP, ADAP1, PRMT2, C10orf90, ZNF488, PACC1, POGK, FNTA, ENOPH1,
DSEL, RNF141, MAP7, KLHL32, FA2H, PAFAH1B2, SLC48A1, PTGDS, PCDHA1, SEC14L5, CERS1, MTURN, NCKAP5, MAGEC3, SLC22A15, RAB11FIP4, KNOP1, FAM13C, PAQR6, KBTBD11, ITGB8, CEP97, C10orf105, PLEKHH1, FRA10AC1,
TMEFF1, DLG1, PHLPP1, MAP1LC3A, ICOSLG, BOK, RNF13, GAL3ST1, ARL8A, RAP2A, RAB40B, EVI5L, HPF1, COL9A3, DTNB, NICOL1, DCTN6, FAM168A, FCHO1, EPB41L3, SVIP, MBP, PLD4, DST, SKA2,
BCL2L2, MTSS2, STOX2, KCNH8, VXN, WNK1, MEGF10, CDH20, BFSP1, KIF6, CLIP2, COA5, PEA15, HCN2, PMP2, PAPSS1, PLEKHB1, QTMAN

Gene class: Tissue expression cluster 3: Oligodendrocytes - Myelination
